Organism: Homo sapiens
Source: Harmonizome dataset TargetScan Predicted Conserved microRNA Targets
Set type: microRNA
Association: target gene-microRNA associations predicted using conserved miRNA seed sequences
Measurement: association by computational motif search

Genes (173):
STK36 SLC23A3 ATPAF1 GAB1 ABI2 GPR45 KCNMB1 MVK PAGR1 MATCAP1 GIMAP1-GIMAP5 GIMAP5 BCL2L11 KAT6A DAG1 KCNK3 AP1M1 LINC01587 SIM2 PLXNA4 NUMA1 NTRK1 THRA LAMTOR3 C2CD3
ESRRA GORASP1 STXBP5L ASIC1 HOXA7 RNF215 SETD1A TET1 INHBB PPP1R18 PCDH1 STIM1 SPTLC3 SEC24C ZNF664 SPNS1 SLC48A1 FOXP4 THY1 THRB RHBDL3 ASIC4 APOLD1 KCNA6 TOR1A
SLC1A3 MAT1A NCAM2 POU2F1 HIC1 MYD88 MTPN MOB3C MAPKBP1 CFAP418 ANKRD17 SLC12A5 ZNF2 WIZ AFF4 SLC14A2 PTPRT CCL22 SIN3A DCP1A PEG10 MED19 LZTR1 LMX1A ZBTB40
FST CAMK2G CSRNP2 SYVN1 MAPK8IP3 S1PR2 WASF2 ZNF70 KDM6B BTBD19 TTBK1 WDTC1 KAT7 RIMS4 TFE3 CDK19 TNRC6B TAOK2 GDF11 RBFOX3 SMURF1 ZNF740 METTL8 CHST3 PECAM1
TRAPPC14 DHCR24 TIMM17B ANKLE1 RAB5B SLC22A15 PPP6R1 LUZP1 SLC2A1 MMP15 LIMD2 MAVS GGA2 RPH3A SH3BGRL2 PGM3 TLL2 ATG9A MEF2D ATXN7L3 MARVELD1 ATP6V1C2 MBNL3 CHD3 PDLIM5
ARHGEF39 CELF3 LARP1 CBFA2T2 SRRM3 GAL3ST3 ABR MAP1B C2orf72 GIGYF1 FRMD4A ZDHHC7 HRH3 ELN UCK2 NFIA CALN1 DCX NAA50 AKT3 AKT1S1 BCL2L2 ARMH3 KMT2D SHB
ANKRD13B EPOP SH3PXD2B IGF2BP1 FCHSD1 CTNS SPTB TBL1XR1 ANKFY1 VPS53 NTN1 GRIN2D TANC2 RUNX1T1 TNRC6C LDLRAD4 MAP3K13 LIF NPTX1 PLXDC1 TNS1 TRARG1 BACH2

Gene set: hsa-miR-920
microRNA 920. microRNAs (miRNAs) are short (20-24 nt) non-coding RNAs that are involved in post-transcriptional regulation of gene expression in multicellular organisms by affecting both the stability and translation of mRNAs. miRNAs are transcribed by RNA polymerase II as part of capped and polyadenylated primary transcripts (pri-miRNAs) that can be either protein-coding or non-coding. The primary transcript is cleaved by the Drosha ribonuclease III enzyme to produce an approximately 70-nt stem-loop precursor miRNA (pre-miRNA), which is further cleaved by the cytoplasmic Dicer ribonuclease to generate the mature miRNA and antisense miRNA star (miRNA*) products. The mature miRNA is incorporated into a RNA-induced silencing complex (RISC), which recognizes target mRNAs through imperfect base pairing with the miRNA and most commonly results in translational inhibition or destabilization of the target mRNA. The RefSeq represents the predicted microRNA stem-loop. [provided by RefSeq, Sep 2009] (NCBI Entrez Gene Database, 100126320)
Link: http://www.targetscan.org/cgi-bin/targetscan/vert_70/targetscan.cgi?mirg=hsa-miR-920
